Set: PAX5 (part 2 of 4)
Species: Homo sapiens
Database: Harmonizome dataset ENCODE Transcription Factor Targets
Description: paired box 5. This gene encodes a member of the paired box (PAX) family of transcription factors. The central feature of this gene family is a novel, highly conserved DNA-binding motif, known as the paired box. Paired box transcription factors are important regulators in early development, and alterations in the expression of their genes are thought to contribute to neoplastic transformation. This gene encodes the B-cell lineage specific activator protein that is expressed at early, but not late stages of B-cell differentiation. Its expression has also been detected in developing CNS and testis and so the encoded protein may also play a role in neural development and spermatogenesis. This gene is located at 9p13, which is involved in t(9;14)(p13;q32) translocations recurring in small lymphocytic lymphomas of the plasmacytoid subtype, and in derived large-cell lymphomas. This translocation brings the potent E-mu enhancer of the IgH gene into close proximity of the PAX5 promoter, suggesting that the deregulation of transcription of this gene contributes to the pathogenesis of these lymphomas. Alternative splicing results in multiple transcript variants encoding different isoforms. [provided by RefSeq, Jul 2013] (NCBI Entrez Gene Database, 5079)
Link: http://www.ncbi.nlm.nih.gov/gene/5079
Set type: transcription factor
Association: target gene-transcription factor associations by binding of transcription factor near transcription start site of gene
Measurement: transcription factor DNA-binding by ChIP-seq

Genes, continued:
LMCD1, MMUT, PRMT9, NEU1, PIAS3, IFT74, NAPSB, STXBP2, TMEM183A, CD200, CTDSP2, MIR4505, CDCA4, BRD7, PTP4A2, COPS3, SPSB2, NME4, GNPTAB, CHRFAM7A, NEGR1, NLRP6, SLIT1, NDFIP1, ACTRT3,
GCN1, EML5, SLC19A1, MESD, COMMD4, NHERF2, MRPL15, GDF11, SNUPN, SEC13, MAP4K1, MIR18A, RBM47, LINC01547, RALGAPA1, NUCB2, ST3GAL6, SNORA10, SKIL, MYC, GLOD4, DHRS1, FUT4, THAP4, EPG5,
APLF, RAB18, FAM76A, ALKBH1, SCN4A, BLK, TACSTD2, TCEA2, RRBP1, FLVCR2, DEF6, DCTD, RALGAPB, LAS1L, NANOS1, PAK1IP1, GCAT, CEP170B, DIO3, FAM86C1P, FOXN2, MPC2, SETD4, LOC100506207, PEPD,
CSTPP1, CIRBP, MIS18A, ECHDC3, RPL41, DUS4L, EEF2K, SH3BP5L, GINM1, EDN2, ST13, SUCLG1, PKP4, POU3F1, RIC3, CPNE4, MIR4285, PSG7, MIF, OR2A9P, IRF2BP2, SZRD1, TMED7-TICAM2, DLX1, MICAL1,
STXBP5L, DNAI2, EWSR1, PGRMC1, TMBIM4, IBA57, PUSL1, SDCCAG8, H2AB1, MTA3, GATC, ICMT, RHOV, MAPK7, LOC154761, RBM12, KCTD10, SPAG7, SNAI1, PFN1P2, MPP1, STOML1, ARL13B, ALKBH8, CLK2,
PHLDB3, MAPT, INO80B-WBP1, PABPC4, NEAT1, INTS4, EIF1AD, PRKACB, LHPP, DCUN1D1, CHMP3, TCIRG1, FTX, SNF8, RPP40, CSTF3, FAM24B, H2AC4, OTUD4, B3GALT4, DNMT3A, AMDHD2, RNF44, DHX9, NFAT5,
LRTOMT, MYL12A, PPP2R5C, DDX42, BMPR2, DCPS, RMC1, SHFL, CCDC144NL, SMAD2, MIR4712, SARNP, IL23R, TMEM242, AARD, PCCA, MIR4665, SPNS1, ELAVL1, PKIA, FAM234B, KLHL17, ANAPC4, MRPL53, LOC283194,
SLC44A3, EID3, POLL, DVL2, DRC9, MPDU1, SLC25A1, ASIC1, LOC400548, EPS8, SOS2, MXRA8, KLHL6, RNF10, PRDM8, LOC100132356, CACNA2D2, FDX2, MIR1244-1, DAD1, PGBD4, EML6, DHX15, SFI1, MAP6D1,
PTHLH, MIR4737, RBIS, TANC1, GRAMD2A, SNRPA, ABHD14A, MARS2, SLC25A23, SUPT5H, GLIPR1, SNORD27, MIR4658, KNL1, ARHGEF37, RAB36, CCND2, ASB8, MLKL, CDC123, ERAL1, PSENEN, FMNL3, DMAC2, OGDHL,
PIP4K2C, CAPN1, DEK, KBTBD7, PARPBP, PCGF6, MIOS, SAFB, COX11, LSM6, MYSM1, STARD9, CD70, CD200R1, MPHOSPH9, FGF2, ID3, IL21R, KLHDC1, GLRX2, H3C12, LGMN, SPAG5, CFAP61, CIAPIN1,
ESS2, DUX4L7, ID2, PPFIA3, SGK3, ASB16-AS1, KIAA1143, SPINT1, SPPL2B, CCDC77, TCOF1, CLK1, SLC35E2B, PMS2P4, SCAF11, LOC100134868, NAB1, LOC646626, MAP3K8, ATXN7L1, MTMR9, PRELID2, SNHG4, RPL21P28, PPP2R2A,
ANG, HNRNPA3, PPP1R14B, GOLM2, HIRIP3, EFHD1, SNORA68, EPHB1, CSAD, MRGPRG, PSMD4, IBTK, KIF3A, LOC100507462, KAT6A, NINJ2, ETS2, ELK3, CCT4, COX14, MIR1181, ATG16L1, SNU13, COL14A1, FOXF1,
CALCB, C1orf174, IFI44, CD46, POLR3B, SNORA71A, KAT5, TMEM87B, DSE, SART1, AKAP14, SPDYE5, LCTL, PLEKHA8, NUDT13, C5orf63, MIR193A, CAPNS1, DNASE1L1, PTMS, DUX4L2, NDUFAF8, ADGRL1, MAFG, MIR22HG,
LYPLAL1, EXOC4, CAPRIN2, RAB2B, C9orf78, SNAR-C5, ARMC5, IQGAP2, NUP37, DLL4, SPDYE8, HENMT1, RHBDD2, HMCES, ANO5, SGTB, LIPT2, PER2, FAM221B, SMO, ERO1A, LOC285074, KL, GSTZ1, TEX10,
RAB20, H1-9P, CLN6, SLFN5, ABCA5, BMI1, AFAP1, CALM1, MTMR4, MTRES1, CNOT6L, ERLEC1, ARHGAP4, CCDC102A, CYP2G1P, RPLP1, PTS, RNF41, SMARCAL1, ST6GALNAC6, ANKRD17, NPIPB3, MIR4767, MED31, NISCH,
PTPRJ, ADARB2, EARS2, BDP1, DCAF10, DNM1P41, SLC12A2, ATRIP, FBXW2, LOC729603, EEF1B2, C8orf44, MLLT1, NUDT16L1, AKIRIN2, TMEM69, MAP2, SPATC1, HIVEP1, CCT6B, RGS16, SEMA6C, SIRT3, DECR2, RETREG3,
CTF1, H2AC15, CDKL3, ODC1, HNRNPH2, MED27, ANO10, PLEKHF1, DGKA, RAB34, SGTA, HDHD5-AS1, TBC1D3, MRPL18, CDYL2, RPL29, GOLIM4, AFF3, SH3RF1, MIR1184-1, SNORD103B, SNX5, ACADVL, MOB4, LAMP5,
MAP3K9, INPP5E, B4GALT3, SNX30, SON, MOAP1, BAG2, C2CD4A, PRR11, PICALM, BCL2L2-PABPN1, RTCA, SERPINB9, EXOC6B, TBC1D19, MIR497HG, NTRK2, SYNM, SNAP47, MRPL21, FAF2, PPP2R5E, RBAK-RBAKDN, ADIPOR1, CAMKMT,
KDM7A, ENGASE, TFIP11, TMEM123, MIR4664, SNORA44, BOK, TMEM164, CEP192, ATG12, DSCR9, BAMBI, MXI1, C1orf198, CGN, NCKAP1L, BEND6, PDCD4, GOLGA6L5P, PPIL6, FLJ21408, NATD1, C1orf52, PARD6B, SLC29A2,
ERI2, SLC16A1, SIL1, GFM2, MIR33B, RSU1, NHERF1, RLN2, CFAP52, DLX4, GRM8, PNKP, RPS8, GBF1, F8A1, TMED9, DDX49, FAU, REEP3, GPR55, CRYBB3, TMEM170B, SNORD110, STIMATE-MUSTN1, PBX2,
MBOAT7, HOXB9, MZT2A, CTPS2, DACT1, TAF5, HDAC5, C11orf91, RAB21, PLAAT4, SPTBN4, RNF151, CBX8, CORO7, STK16, PSEN1, ING5, RPP25L, TAF3, SNX27, ETV5, NEK8, EIF3M, HADH, BMS1P4,
SOBP, GMEB1, GH1, RAC1, TAF7, MAST2, SCO2, NIN, DZIP3, MRPS16, ZNG1E, PSMC5, STX16-NPEPL1, GPC5, ACBD6, FTO, ECE2, EIF2B2, POLR2F, GSTCD, TATDN1, SLC75A1, DMWD, RCHY1, EGOT,
CPLANE2, DAPP1, ABHD11, REXO1L2P, CCDC85B, MARCHF6, OCEL1, SHBG, ARL9, LNPEP, GRIN3B, CCDC6, NUS1, PAICS, RPS6KA4, GLIPR1L2, PFN1, SNAPC2, INTS4P2, ADCK5, SLC5A6, RPP38, IRF7, CD96, BBC3,
SAMD8, CIZ1, CDK5RAP1, PLS1, STAG3L2, HTRA2, RPL39L, PLCG1, CEP89, HARBI1, TMEM120A, HSF2, GOLGA6L9, SLC16A3, MBD2, SMIM15, FOXJ3, LOC100287015, RBBP6, N4BP2L2, CYP20A1, CENPT, KCNS2, PRADC1, RPL7A,
ICA1L, HUS1, HCCS, PPFIBP2, MTPAP, L3MBTL3, SERGEF, RIN1, STIMATE, IL17RC, GPRC5B, DDX5, PRR14, ANKRD42, LOC728730, BFAR, GRSF1, STXBP4, PHLDA2, PAN3-AS1, ATG3, MTREX, CHD7, SNORD52, CUL3,
CD151, CCDC40, CWC27, WASHC3, PHYKPL, COQ7, BOLA3-DT, CPSF7, IL10RB, SLX1B-SULT1A4, TM2D1, SMC5, CEP83, BAHD1, MNX1, ERMP1, ADNP, CAPN5, GTF2I, MTARC2, EXOSC9, ATE1, HSPA6, PLXNB3, GAN,
SLC4A8, CENPS-CORT, MOB1A, MRPS24, RRP9, LCMT1, RNASE4, GSPT1, F2RL3, C9orf40, MELTF, PDIK1L, DAP3, SLC35A3, FCMR, SNORD49A, IDH3A, FAM53C, NXF1, H2BC10, OTX1, CPTP, NPY, ZNG1F, PPP2R5D,
ATP12A, GLYR1, ATP13A2, ALDH4A1, TMEM50A, PKM, MST1P2, PTTG1, CXCL12, DDA1, CAHM, HPS4, CNNM2, INTS6L, PRSS56, MCCC1, ST8SIA5, SEZ6L2, ZNF875, MORC3, DYNC2H1, RNPS1, PITPNC1, SNAR-A7, PNO1,
TMEM74, DLST, CEP131, TMEM38B, RBM6, CHST7, OIP5-AS1, RUMY4, MAGI3, TCFL5, BPTF, MAN2A1, ACAT2, STK4, HDGFL3, RPUSD2, GTF2H1, AK8, BUB3, OR4F21, RUFY2, CCT7, BTBD10, ECSIT, LYPLA2,
KLHL5, CEP290, PRR12, DTX3L, AFG1L, RHOG, C19orf25, FCGR2B, RAD54B, FERMT3, MTMR1, GATAD2A, RAP2B, CRLS1, ARHGAP44, CYB5D1, ELF5, LOC100289511, HEMK1, MED7, H4C15, CMTR1, RTN3, PXDC1, PIP5K1A,
SNORD101, CFAP69, SNORA70, RNASEH2B, RPS26, MUS81, SPACA9, PGGHG, RPL8, JAML, ADPRH, PIM3, ASTE1, ASPHD2, PAK4, PVT1, MSRB2, ABCD3, SOX30, MCEE, CARD19, TMEM116, NID1, TFAP4, CDK16,
LRWD1, DNASE2, HCFC1R1, ATP8B1, DCK, MIR623, ARSB, CFAP210, MIR4488, PDK3, AGO4, JUNB, PURG, SLAMF7, EIF4B, NUDT5, SYNRG, CCNG1, CFAP43, MTARC1, MPC1, INPP1, WHRN, NIFK, FAM171A2,
PKN1, ANKRD53, PHETA1, INTS1, RHEX, CD99L2, GPS1, CCP110, PNPLA4, SMARCD1, SLC35G3, EFCAB7, TIGD2, MRPL19, NCAPG2, TMUB2, DBR1, SYNGR1, DGKH, AZGP1P1, LOC100507564, SH3BGRL3, CDK7, ACAD8, CMPK1,
FAM27B, LMBR1, DYM, KHSRP, CEACAM3, GINS3, EIF4H, FGF22, SPAG1, CTSB, FAM220A, PFKL, DNAH7, DDX46, PAG1, CCDC148, COMMD5, SMYD4, CHMP2A, PSPC1, LINC02875, KRTAP5-3, FNDC3A, MPI, TMEM177,
BMP8A, FKSG29, LRBA, RIMKLB, ERVK13-1, EEPD1, JRKL, ARPC3, IFIT1, RAP1GAP, MCAT, AFDN, CCT6A, DNAAF8, AGFG1, ARL4C, MIR4724, ANKRD37, PSG6, CLHC1, ALCAM, BTG2, SFXN1, ATP5F1B, CTBP2,
XTBD1, NBEAL1, DUX4L8, RERE, OARD1, MYO5C, PSAP, CERK, ARHGAP11A, MCRIP2, COLEC11, SPATA7, AQP7P3, PNRC1, KCTD17, IQCH, ASB13, AGO1, LSMEM2, SNORD57, DMXL2, RWDD1, DUX4L4, CDKN2C, ZFTRAF1,
PPP2R3C, EID2, RASAL3, CPNE7, DEXI, CHUK, ACADSB, PSME2, KDM3A, CLUH, IFFO2, CGRRF1, MIR4440, EIF4E, MED30, EIF2B1, SNORA21, MGAT4B, POLK, MFNG, NOXA1, TMED1, FAM86DP, RPL5, GAA,
PDCL, LINC00526, MIR1470, RAB22A, CCDC137, BCS1L, SS18, CASP8AP2, MND1, GOLGB1, NSFL1C, FOXD4L6, HECW2, PMFBP1, FAM124A, EFNA3, MAP2K4, NUPR2, FAS-AS1, CHFR, DHX35, MTRNR2L6, BSG, TMEM14B, CPSF1,
MIR4322, SSB, PRR25, SELL, FHOD1, SRPK2, GALNT2, ST20-MTHFS, SNORA61, HNRNPH1, TMC5, RPRD2, CLCF1, YWHAH-AS1, ANKMY2, COA3, BCL7A, NDUFC2, FAM110A, MICOS10-NBL1, GALNT7, IMMP1L, ELANE, TBC1D3F, GOLGA6L1,
HEXA-AS1, CCDC150, RFNG, CGREF1, IER3IP1, GPATCH1, CKLF-CMTM1, SCAF1, ALKBH2, LPIN3, NEK10, PTPN2, RPL23AP53, FAM13B, DOCK11, MTFP1, GPC1, H2AC16, CEP112, SNORD61, PLEKHA8P1, DPM3, AIRIM, SRCAP, TMEM126B,
ABHD4, HMGN4, SAP18, SHMT1, LOC100130093, SLIRP-OT1, RNASEK, MIR4437, CCDC112, PIP4K2A, FKBP9, GPR146, DEPDC5, NYAP1, PFKFB3, IMP4, SPAG4, HEG1, MIR19A, KPNA4, ICAM5, LTB4R, TMED8, GRAPL, TMEM185A,
GORASP1, EIF4ENIF1, RIPK1, CGAS, NHLRC3, TBC1D5, APPL2, MIR378D2, GNA13, PPARD, REXO4, CHLSN, TMUB1, MMS22L, TMEM184B, PIGO, PPP1R13B, SAV1, SRRD, ACE, EIF2S3, ABHD17B, ING3, HSD11B2, COG5,
IPCEF1, LOC440028, COQ5, CDC42EP1, THOC7, BCOR, SPTY2D1, SMIM8, NWD1, SLC16A9, POLR2J, ALDH2, ATP6V0A1, IPO7, RINT1, RGS10, PAOX, STK11, FTH1P3, LINC01011, MT2A, ADARB1, NINJ1, LOC100129518, FMC1,
AASDH, EFCAB11, PACS2, SHISA7, SEM1, SET, INVS, PLEC, CLTCL1, SEPT5-GP1BB, RSPH10B2, NXN, SUGP2, CANT1, FAM120C, PSMA5, SLC16A11, CFL1, NUMBL, HNRNPA1, BOD1, PABPC1L, FAM161B, NEDD9, GSK3A,
PPP2CB, C2orf42, MIR3613, SLC66A2, RSAD1, GDF9, RASIP1, ACTR10, PGM2, CNOT10, CARF, NAA38, MIR3143, ICE1, SIKE1, POLDIP2, HNRNPF, SLC25A45, EIF2B5, TCF12, RANBP6, CDIN1, SQOR, AVPR2, SENP1,
FAM167B, C11orf42, RAPGEF6, LOC284080, CLIP1, GSK3B, HTR5A, COMMD9, PA2G4, KRTAP2-2, EIF1, SOX4, CHP1, IMP3, HMBS, MEIS2, AURKA, PPP1R3B, CCDC142, HIF1AN, EHMT1, OTUD3, RBM12B-AS1, GGTLC1, E2F5,
FBXL4, HAUS2, ATF7IP2, ACSL3, ENTPD5, HEMK2, TSPOAP1, MIR193B, KRABD3, DDIAS, KIFBP, CDKN1B, CLMN, GPR88, PECR, TMEM267, SORL1, PRR20D, RBCK1, RUNX3, NECTIN1, RBM8A, IZUMO1, MIR3142, KIAA0513,
GSTO2, FGFBP3, NSF, HMOX1, SLC25A53, ANKRD44, SELENOO, CDV3, SEC31A, FJX1, AP3S2, ITGA4, APOA5, KLF16, PLPPR2, POLR2A, SNHG6, ISG15, SIRT4, TCEA1, LOC100240735, H1-2, HSPD1, F11R, PSRC1,
NPRL2, RAPGEF5, PDP2, CAMSAP3, MRTFB, EBI3, NPLOC4, MAP4K2, MGAT5, SHOX2, PTGS2, ME1, POC5, NME1-NME2, LOC642361, SSBP1, SHARPIN, DNAJB11, HSPA2, NDUFB10, KBTBD6, MRPS12, SSU72, CHD1L, FUBP1,
C1orf53, CFAP58, SNHG11, TMEM51, FZD4, RPS24, PTPN1, HMGCL, S1PR1, HLA-H, SAMD12, TMCO1, MED10, LZTR1, TAF1, AGBL2, SKAP2, OSBP, P2RX5-TAX1BP3, ANGEL2, MAP2K1, SMG7-AS1, NSMCE3, CEACAM1, HAVCR2,
FOXO1, GRAMD2B, KLHL42, LRP4, NSUN4, ALG3, CES3, TICAM2, MYLIP, CDC6, EI24, FAM184A, OSGEPL1, IFITM1, STX4, CEP97, KMT5C, STAT3, MIR933, TJP2, AFF1, HS3ST6, METTL26, MON1B, RHPN1,
C3orf80, STX6, SNAR-A8, RAD9A, KLF8, FAM234A, BUD31, HSPH1, CNTD1, SLC2A11, PDZD8, MRPS10, LIG1, FOXK2, OVCA2, DUX4L5, HMG20A, P2RX4, FANCI, BET1, SMCR8, HMGXB3, EPB41L4B, ADRA2B, SAP30L,
EBNA1BP2, CCND1, ARMH1, DNAH10, NENF, RPF2, STRIP2, PTPN18, PTPN21, ACTR5, POLR2C, SELENOK, KIAA0753, GGACT, AP5S1, RPL36A-HNRNPH2, HOXB2, CD40, SLC38A6, CECR7, COX18, LOC100132352, MLLT6, EZH2, PHF23,
STAU1, SRD5A3, KRT16P2, ESPL1, GPR108, STAT6, HOXC5, EIF3J, H2BC12, CCNI, L2HGDH, INKA1, OSBPL10, VMA22, KLHL20, EPC1, RTL6, HPS6, CCT6A3P, SMARCA5, MIR1282, STYX, FAS, ARPC4, SLC9A5,
ATR, PLEKHM1P1, POM121L1P, IFNLR1, PCDHGC3, IGFBP3, CAPS2, MIR3689E, MCFD2, THUMPD3, BRCC3, AIDA, SOWAHA, VIRMA, CREB1, MAP1LC3B, LPIN1, ARMC2, DCAF5, GLS, CDKL1, TMEM256-PLSCR3, SNORD46, TAS1R1, PCSK4,
H3C8, RASSF4, PPM1N, NTN1, EPHX1, MTO1, TMED10, DOCK5, SRPK1, LOC100268168, KBTBD4, LMBRD1, SNORA78, NPTX1, PPIAL4C, KCTD13, PHLDA3, MRM2, GPR68, SEC22A, RABIF, SLC39A14, TASOR, NCKAP1, PBK,
GMPPB, LRRC46, AKAP10, SNX32, RGL2, EPB41L5, PAAF1, HNRNPLL, MAVS, NOSIP, CTDSP1, PLCB1, FASN, NOG, PALM2AKAP2, EIF2AK4, FUOM, LOC440700, NUDT15, BCL2L10, DDX31, KLHL8, BTF3, CHST12, FAM8A1,
PPIAL4D, PIM1, PASD1, SNAI3, PPM1J, RHPN1-AS1, TIMM29, MIR3940, RPS28, LINC00494, RNF126P1, LARP1B, LOC440300, RARG, ACSL1, MIR3615, DZANK1, SAT1, POLR2D, HECTD2, SV2B, AXIN2, PPA1, MIR4522, EGLN3,
SRXN1, DYRK2, APBA1, MIR641, ACBD5, CPNE5, DICER1-AS1, ARIH2OS, MYLK4, STMN3, DAGLA, PSMB2, RAB7A, SPEN-AS1, ARID4A, DCAF6, SP1, ABHD17A, FHIP1A, LINC00426, DAP, ASXL1, OR2A42, HDAC2, H2AJ,
SESN3, RFC1, TMEM255A, TMEM185B, SEPTIN7P9, AFTPH, RPSA2, SNAR-C1, LRSAM1, IL12RB1, LOC440461, C8orf33, SLC39A8, LILRB2, RPTOR, LOXL1, NUP58, TMEM95, SNORD104, MVP, GH2, HERC5, CSTF2T, MYDGF, GTSE1-DT,
SAP30, IL40, ACAA2, LOC100288069, PACSIN2, LRRC34, MUC1, ING2, CWC22, LRRC8B, PYCR3, CHORDC1, TARS3, CDK5, IRF6, LPCAT3, ELL3, RELL2, SACK1H, GOLGA8CP, SNRPD1, LONP1, MIR4449, IL12B, SPAST,
KAT2B, THAP7-AS1, LENG1, ASAP3, SARM1, MIR3175, PPIAL4G, ROCK1P1, MREG, LOC647323, GALNT16, STARD10, ITGAL, HEYL, SMTN, FAM177A1, CD69, MEGF11, IFNAR2, CCDC57, LAT, MED13L, ADCY4, TK2, MPHOSPH10,
EMC7, KDSR, FGF20, CCDC78, RBM5, LOC284023, ACOT2, CCR1, ST3GAL3, OSGIN2, BLOC1S6, HERC2P7, BCL7B, GMFB, STARD5, MIR21, CROT, MIR1225, PAK5, PLD3, BCL2, MARVELD2, GOLGA6D, SLC27A4, PHF1,
MRPL58, CDC5L, TMEM209, KMT2E, PTPN23, INGX, RBM14, THAP3, ALDOA, CXorf58, FIGNL1, MMD, FAM226A, EMC2, PLSCR1, CDON, MYBBP1A, CDK5R1, CTSD, MIR3180-1, IL2RG, AMDHD1, ENO1-AS1, LINGO1, FHAD1,
MIR1207, APBA3, REEP2, LOC100132215, ITPKB, MGST3, STARD7, JAK2, ALKBH7, ATP5ME, ABHD6, POMC, GPHRA, GGCT, DENND10, SMG1, GARRE1, TMEM263, DHX33, SDF4, CHST15, CFAP46, FAM182B, SECTM1, SNORA3B,
FBXL7, HRK, AGAP9, NSL1, KIF16B, PDLIM7, MIR1204, NBPF1, EIF3E, EBF1, SGF29, ATP5F1A, NOP14-AS1, CD14, ARHGAP15, OR2T27, RETREG2, MTURN, SRSF7, PIGH, COX6A1, MED20, PFDN4, SLC36A4, ELMO2,
RNU11, RHOQ, SLC44A1, RPL36, TMEM42, MPV17L2, TMEM88, IFRD2, ADAM22, QSOX1, MYD88, DCTN5, KICS2, RNF13, GCHFR, IDNK, RECQL4, CACNA2D3, DUX4, NAV2-AS4, SRP72, S100A6, PDSS1, ANKRD29, CD164,
NUP214, TBC1D23, SIAH1, GFOD2, LY86, RDH10, ADGRF3, ANO9, ASPHD1, PCLAF, IGBP1, AP1M1, MIR484, CLIP2, PPP1R3E, DCAF4, PGP, MIR3199-2, TBC1D30, PLPBP, RIC8B, CCDC28A, C10orf95, RAB39A, DGCR2,
COL26A1, ST7, KLF5, SLC68A1, LOC100288778, ONECUT1, AKAP5, MIR210HG, CLDND2, FAM86FP, NUDCD2, GOT2, ANKRD54, CSH1, RCC1, ACTR3, MYEF2, GDPGP1, HCK, COL4A4, COQ10B, SHISA5, CIBAR1, TMCO2, SYS1-DBNDD2,
SNORD105B, ROGDI, COPS5, TBC1D22A, MYO18A, AOPEP, PGCKA1, MMAA, PIGP, RTL8A, HMG20B, SH2D2A, CAPN15, MAPK3, DGCR6L, AEN, ODF2, TMEM238, B9D1, CFAP97, ADRB2, MRE11, RBM3, HPS3, MIR4462,
AP1S2, PRKCE, GABPA, MIR941-3, SMIM20, LOH12CR2, INPP5A, CCNT1, GAB2, PPP1R35, ATP5F1C, FAHD2B, SCIMP, PDPK1, SAC3D1, MIR17HG, CEBPA, ATXN7, SNORD2, JAG2, CEBPZ, LOC100507217, STRIP1, NAA40, DOP1A,
SRSF11, SP2, PRKD2, MCOLN2, SOCS7, LRCH1, MRRF, METTL2B, PARD6A, ANAPC2, EPN2, ALMS1, LZIC, MANSC1, SLC7A6OS, CIMAP1A, MARCHF2, GOLGA6C, JAGN1, DUS2, RCN3, KCTD2, MIR148A, GPATCH2L, SLC71A3P,
DTWD2, PMS2P2, PCDHGB7, FKBP11, ITGB1, PGM5P2, NDUFA13, LIN9, COG3, TLK2, HSPA13, SNORD12C, SACK1G, FBXO43, ARL14EP, DHCR24, PLIN3, CLEC16A, HSPG2, BANK1, SLF2, SCAMP2, PHIP, DEFB130A, CCNL2,
PPIL2, SLC35H1, TGFBR2, TGIF2-RAB5IF, C6orf89, ARL8A, HNRNPC, ANKH, IPO4, EFNB2, NUP133, ALYREF, TAF1B, TIMM10, SFXN2, MIR212, INO80C, JUN, SEC61A1, TMEM243, APAF1, EPM2A, APOBEC3G, RBM27, SLX1A,
LOC100507346, ANKHD1, C2orf69, BIN3, CD2AP, TOP6BL, PRKACA, TIAL1, MIR3153, SNORA71D, SLC27A3, MRPL38, LOC100131655, CCL4L1, RBM33, C1GALT1C1, NAPEPLD, PIGT, PISD, DEGS2, CDRT15P3, TMEM91, KDM6B, NICOL1, TBC1D4,
LAT2, TMEM245, HIVEP2, MARS1, HEBP2, CARNMT1, CD47, SAYSD1, CACNA1E, ARIH1, LINC00160, RBM4, ARMC1, ATF3, TIMM21, SRRM1, MYL6B, RHOC, SCAMP3, HECTD4, STAT2, GYPC, MFSD6L, PRR5-ARHGAP8, IFNGR2,
TCERG1, LOC149950, SPOPL, MAP10, MCUR1, PPM1D, GTF3C1, CFAP298, CDS2, PSAT1, COPS7A, ADRM1, MGAT3, PELP1, FBXL5, KDELR2, LPAR2, PHKB, KIF21B, RIPOR1, PARN, ADAM19, RAB11FIP2, NCLN, BUB1B,
FAM138B, CHST14, PTPRE, CCDC184, GPN2, GAB3, ECI2, SPIRE2, CHD5, MIR4757, SPPL3, SNORA26, SLC35E4, RBM34, SPRED3, IFNA1, SNX16, HORMAD1, CCDC144CP, PSCA, DRC8, CLCN2, ABCA2, PNRC2, MTMR10,
IFT80, CRKL, PARP6, GNS, MIR4646, MAEA, POPDC1, IPO13, METTL4, STAT4, NDUFA12, GTSF1, C19orf47, APOBEC3C, DLX3, NHSL1-AS1, SDHAF2, NUMA1, ESCO1, SUCLA2, ABAT, KIF5B, GOLGA4, BCL2A1, NUDC,
DUX4L3, MIR4683, PSMD3, MRPL39, DGCR8, ASNS, TMEM94, EIF4G3, PDE6B, MIR4325, CTNNBIP1, PTGFRN, CRH, LSM7, SMIM7, LGALS8-AS1, ANKRD63, RSPO3, C12orf75, SOWAHC, EYA2, RPL26, IER5L, BRME1, EPHA4,
RPL23AP7, TMTC4, ELK1, PRPSAP2, LINC01600, PTK2, LHX4, DVL3, CTTNBP2NL, MRPS17, RNF11, SKA1, ROR1, PIGQ, DMRT1, ATG4B, GRM4, HDAC4, CBL, MIR4485, INTS6, SLC35E3, AGBL5, DNM3, DDX41,
TBC1D10B, PRPF31, BNIP3, FOXRED2, TIMM13, PYY, CCL5, NECAP2, MFSD1, CD8A, H2BC5, FAM89B, ERV3-1, ATG14, IRF2, BBS7, COXFA4, LAMA5, DUSP18, LOC100133050, AKIRIN1, RMDN3, CDC40, ARL6IP1, ACYP2,
GLIS2, BCAR1, NRN1, SRA1, EXT2, PPP3CC, PPAN, SWSAP1, FASTKD5, PILRB, PTPN13, ARCN1, HBQ1, H1-10, MIR7-3, CDC42BPG, LAGE3, PCNA, PRAMEF5, ARHGAP26, BTN1A1, HMGCR, LOC100288181, CKAP4, DDX47,
THY1, TBC1D3P2, SPC24, TMEM268, ABCB4, NR2C1, ITGAV, RNF26, PSMA3-AS1, ARMC9, SMARCC2, FUNDC2, PGM3, TAMALIN, ANAPC7, SNRNP70, NSUN5, RWDD2B, LIMS1, RUBCNL, DZIP1L, GPD2, CA5BP1, SF3A2, SPATC1L,
NGLY1, FAM222A, SYAP1, BLZF1, SLC25A6, DALRD3, JMJD6, FBXO6, MAP3K10, LXN, NAAA, HYI, FRAT2, COX16, TAB3, TMEM60, MIR3944, LOC100506844, RRM2B, HSPA8, ATG2B, AGA, MIR548K, HACL2, C19orf73,
THAP1, NBR1, LBH, RANBP3, MMADHC, TMEM17, RUVBL1, MAST3, PARM1, RIMBP3, HINFP, GART, MIR126, KCTD20, DHRSX, ARMCX1, MRPL32, STAG1, RPS27A, SLC25A40, MRPL35, RCAN3AS, CYB5D2, KIAA1586, PEX26,
DENND4A, CYBA, PGLS, SPRY1, ADRB1, GABPB2, AP4B1, LTBP2, SERPINB8, CENATAC, CBFA2T2, INTS4P1, SH3BGR, ISX, ATG4C, TBL1XR1, RNF144A, DDTL, MIS18BP1, CCDC88B, CDC7, C2orf72, PPT1, DDHD2, MACF1,
CIAO2A, STRN4, NBPF11, MORC2-AS1, GJA4, FOSB, C19orf48P, MRPL2, RABGGTA, GPATCH4, PPM1E, CCDC86, RFK, KCNQ1OT1, POLRMT, NCDN, BZW1, SLC1A5, EDA2R, GSTA4, SNX6, PDIA5, FAM47E, ADGRA2, FAM171A1,
SNAR-D, ENC1, MRS2, BANP, FLCN, SIAH2, PIK3CA, TBC1D3H, RFX5, AGO3, PDAP1, CYLD, DYRK1A, FOXD4, ACAP1, CCN2, LIPA, CYFIP1, BAZ2A, DCAF11, LRIG3, SCARNA16, ACTMAP, C2orf68, RCOR1,
RGS9, NAA80, CNPY3, EIF4A3, TEAD1, S100A11, NLRP1, ARFGEF2, MTRFR, CRTC2, PDE4DIP, APPL1, FBXL9P, NCOA3, SLF1, IRF4, CKAP2, MAPK14, SPOCD1, MAK16, ORC2, RPL13A, DRC10, RHOA, LDLR,
PAN2, CSGALNACT2, OGFOD3, CXADR, CELF5, CAGE1, ANKRD6, NME1, METTL3, LOC644936, MOCS3, GDI2, NR2F1, GUCY1B1, LOC643339, IPO8, PFKM, STK17A, DPP9, CFDP1, ELP1, G6PD, TERF2, MBNL3, MED14,
ARID1B, FAM91A1, RAD51C, DHX37, SNRNP27, SMYD2, OTUD6B, GUSBP15, KIF26B, KIAA2013, ANKRD46, MGRN1, MEMO1, MIR210, PRRG4, SP9, KMT2A, RIMOC1, MESP2, SPAG9, CCDC124, MIR615, KRAS, FARSB, CCDC9,
REXO1, PDXDC1, CKB, LSR, KLRC4-KLRK1, MIR30A, HOXC11, KEAP1, AK2, MFSD11, HNRNPA2B1, IRAK2, GALK1, CD80, RAB4B, CYP1B1, P3H2, SQSTM1, MIR3124, CREB3L4, GABARAP, ANKRD20A3P, FNDC11, NOL6, PARS2,
MTMR3, ABHD15, MBD5, HIC2, CASP3, PRR20B, LRRC61, TMEM59, NCEH1, HPCA, KIAA0319L, FRG1BP, EEF1AKMT3, PYGO2, MIR23A, BCAP29, CACYBP, SERPINI1, BCL9L, PPIAL4A, TRMO, TCP1, LRRC59, POLE4, SCML2,
TCTN1, KCTD11, CORO1C, KCNE2, TFPI, PAM, HILPDA, SF3B3, MATCAP2, RBBP4, ANKRD28, SNORD103A, MNAT1, TBCK, TANGO6, RSL1D1, PPP5C, PYGM, MRPS9, ATP5IF1, SLC35C1, TBC1D24, SNHG3, RPS6, HBP1,
DLG4, ISY1-RAB43, ARSD, TBC1D14, STX7, RTL8C, PRR7, ABCC5, DUSP22, MTF2, GOLGA1, LYRM4, MIR3689B, FXYD1, NUDT17, API5, ARPC1A, LIX1L, CSNK1G2, RXYLT1, HSPA9, MDN1, CPEB2, GPBP1, SYP,
JAM3, CREBRF, TMCO6, TBX10, H1-10-AS1, SNORD43, COX17, BECN1, C15orf61, RSPH1, SP110, MIR1253, FLJ36000, SNORA64, BRAP, SNORD59A, ELOVL7, CSRP1, CCL3L3, PARP1, IL32, CYB561A3, FAM157B, SLC30A5, DNAJC9-AS1,
PRAMEF6, CLPP, SF3B5, PRELID3A, NT5C2, CDKN2B-AS1, SPRED1, PDCD6, SH3GL1, AHCTF1, GTF3A, PCDH8, MIR4741, LINC00471, STOM, ME2, TGFB2, LOC400927, ST7-OT4, LY6E-DT, MOB3A, MAN1C1, MRM1, IER2, ESRP2,
ACSL4, RALY, MRPS28, RARRES1, MAGOH, RDX, MS4A7, CD79A, GPR150, LOC728752, AQP7P1, ADCK1, CAAP1, AP3B2, TARBP2, PRIM1, KIF26A, DHX40, PPIL1, CLUL1, CRY1, TOGARAM1, TMEM54, TMEM101, GPR153,
SLC10A3, CYBRD1, ACTL8, FOXD4L1, ATP5MJ, RPL22, ELAC2, SOCS6, CCDC85C, DPY19L1, RFXAP, SDCBP, COPS8, TBX21, RAB4A, DYNC2LI1, CD6, LCMT2, NACC1, POM121L8P, NRDE2, PFAS, C5orf24, DSTN, BDNF-AS,
RABEPK, CKMT1A, CFAP20, GOLGA8A, TFEB, LINC01621, LAPTM5, PDZD7, NUDT1, GRK2, LINC03040, ZFTA, PBLD, DLK2, POLG, IL7, LHX2, PYCR2, CERS4, LYST, DUSP11, SETDB1, PRELID3B, C3orf18, SH3RF3,
PSMA7, IDUA, RABL2A, SDHAP1, DPH1, RASGRP1, GNPDA1, SLCO3A1, AKIP1, PPP1R9B, SLC4A1AP, CCNO, BCRP3, TBKBP1, JMJD7, MTMR6, C15orf40, PRRT3, ATP5MF, TMEM198, ANKEF1, CAD, EXTL2, BASP1, SLC25A33,
RAI1, DYRK3, LSM14A, APOBEC3F, LOC100288846, DNASE1, GTF2IRD1, NOP58, SLIRP, MICU3, DENND2C, RUVBL2, HPRT1, CD19, RALGPS1, OAZ1, PPP1R37, PIP5K1C, RIT1, FAM81A, SDHAP2, PCNX1, TMEM223, H4C9, SPATA2,
MTMR14, PATZ1, MAU2, AZI2, HMX3, MARCHF8, ANP32A, AGPAT3, CAND1, DKKL1, MATR3, PTGR2, MEN1, DUSP2, MBLAC1, LGALS17A, CCDC134, TIMP1, GAPDH, PPP1R14C, PGAP2, CEP57L1, EPHA10, SYNGR3, CERT1,
DUSP16, IGDCC4, ACHE, SLC2A13, KAZALD1, PPIAL4F, SCNM1, MRFAP1L1, MLH3, ASF1B, RAB28, NECAB3, SUGCT, SERAC1, CGB1, POR, PCID2, BHLHA9, PGPEP1L, POFUT2, RACK1, RAD23A, FAM66D, PARK7, MSL3,
NMB, SC5D, CDKN2D, SFPQ, KATNB1, SH2B3, DDX1, SETD1B, SPRYD3, CREM, KLHL26, MTG1, EIF5, MACROD1, TMEM187, AICDA, RLIM, PIF1, PLCG2, ATOX1, AARS1, SNRPG, MED28, MPRIP, SLCO4A1,
ENPP4, PPP1R12B, KIF17, EML3, LOC374443, SUGT1P3, SMC4, BCL10, SMA4, NBPF4, BRCA1, DNAJC3, PCMTD2, SESN1, LYL1, NOP10, PLEKHH1, CAMP, MALT1, MORF4L1, PSMA4, HNRNPL, GSTT1, RADX, RAD9B,
RHOF, PCNA-AS1, LOC100129917, NOPCHAP1, ATF4, AUP1, CISD2, MIR3198-2, MALSU1, SYNGR4, BLNK, MT1X, GOLGA6L6, USF3, LOC150776, GGPS1, ENKD1, DNAJC24, C16orf46, ERCC8, PRKAG1, KIF15, LOC100131347, OAZ3, ADORA2B,
FAM24A, CENPH, NPHP4, FUS, SGPP2, GXYLT2, ETFRF1, RNF135, RCOR2, DNAJC1, COA7, SNORD50B, H2BC11, ABCB7, HIGD1A, LOC100131691, HAUS3, FLJ42627, GPX4, TMEM67, EIF4EBP1, EIF3B, PIR, PEX3, GLS2
